Organism: Rattus norvegicus
Source: Gene Ontology annotations
Aspect: molecular function
Evidence codes: IBA biological aspect of ancestor; IDA direct assay; IEA electronic annotation; ISO sequence orthology; ISS sequence or structural similarity

Genes annotated directly (11):
- Acp3 (acid phosphatase 3): enables, IEA; ISS; ISO
- Alpl (alkaline phosphatase, biomineralization associated): enables, IEA
- Enpp3 (ectonucleotide pyrophosphatase/phosphodiesterase 3): enables, IEA
- Nt5c: enables, IEA; IBA; ISO
- Nt5c1a: enables, IDA PMID:12675911; IEA; IBA; ISO
- Nt5c1b: enables, IDA PMID:12675911; IEA; IBA; ISO
- Nt5c2: enables, IDA PMID:12675911; IDA PMID:6260203; IDA (has input 2'-deoxyinosine) PMID:6260203; IDA (has input 5'-xanthylate(2-)) PMID:6260203; 4 more
- Nt5c3a: enables, IDA PMID:12675911; IEA; ISO
- Nt5c3b: enables, ISS; ISO
- Nt5e (5' nucleotidase, ecto): enables, IDA PMID:11935367; IDA PMID:12675911; IDA (has input adenosine 5'-monophosphate(2-)) PMID:1770988; IDA PMID:6017738; 3 more
- Nt5m: enables, IEA; IBA; ISO

Shown not to apply (2):
- Nt5c3b : enables, IBA
- Entpd3 (ectonucleoside triphosphate diphosphohydrolase 3): enables, ISO

Further genes annotated to more specific terms (1):
Hddc2

GO term: 5'-nucleotidase activity
Catalysis of the reaction: a nucleoside 5'-phosphate + H2O = a nucleoside + phosphate.
Identifier: GO:0008253
Synonyms: 5' nucleotidase activity
Parent terms: is a nucleotidase activity
Child terms with annotated genes: 5'-deoxynucleotidase activity (3)
